# Acral Lentiginous Malignant Melanoma

Organism: Homo sapiens
Source: Harmonizome dataset DisGeNET Gene-Disease Associations
Set type: disease
Association: gene-disease associations curated from genetic association studies
Measurement: genetic association by data aggregation from genome-wide association and other genetic association studies

Genes (13):
NRAS TERT SNIP1 FASLG CDKN2A PLD1 BRAF PTEN SLN WRN PDGFRA KIT HLA-DQA1

Link: https://www.disgenet.org/browser/0/1/0/C0346037
